Organism: Danio rerio
Source: Alliance of Genome Resources disease annotations
Evidence codes: IEA electronic annotation

Associated genes (1):
- ngly1 (N-glycanase 1): implicated via orthology, IEA based on NGLY1 (Hsa), Ngly1 (Rno), PNG1 (Sce), Pngl (Dme)

Disease: congenital disorder of deglycosylation 1
A carbohydrate metabolic disorder that is characterized by global developmental delay, hypotonia, abnormal involuntary movements, and alacrima or poor tear production and that has material basis in homozygous or compound heterozygous mutation in the NGLY1 gene on chromosome 3p24.
Identifier: DOID:0060728
Synonyms: CDDG; CDDG1; deficiency of N-glycanase 1; NGLY1-CDDG; NGLY1-deficiency; NGLY1-related condition
Parent terms: is a autosomal recessive disease; is a congenital disorder of deglycosylation
